# AHR (aryl hydrocarbon receptor) (part 1 of 6)

Organism: Homo sapiens
Source: GTRD 20.06
Method: at least one ChIP-seq meta-cluster of the factor in the promoter, -1000 to +100 bp from the transcription start site

Bound genes (17073):
A1BG, A1BG-AS1, A2M, A4GALT, AAAS, AACS, AADACL2, AADACP1, AAGAB, AAK1, AAMDC, AAMP, AAR2, AARD, AARS1, AARS2, AARSD1, AASDH, AASDHPPT, AASS, AATBC, AATF, ABAT, ABCA1, ABCA10,
ABCA11P, ABCA15P, ABCA17P, ABCA2, ABCA3, ABCA5, ABCA6, ABCA7, ABCA8, ABCB1, ABCB10, ABCB6, ABCB8, ABCB9, ABCC1, ABCC10, ABCC12, ABCC13, ABCC3, ABCC4, ABCC5, ABCC5-AS1, ABCC8, ABCD1, ABCD2,
ABCD3, ABCD4, ABCE1, ABCF1, ABCF2, ABCG2, ABHD1, ABHD10, ABHD11, ABHD12, ABHD12B, ABHD14A, ABHD14A-ACY1, ABHD14B, ABHD15, ABHD16A, ABHD17A, ABHD17B, ABHD17C, ABHD18, ABHD2, ABHD5, ABHD6, ABHD8, ABI1,
ABI2, ABI3, ABITRAM, ABL1, ABL2, ABLIM1, ABLIM2, ABLIM3, ABR, ABRACL, ABRAXAS1, ABRAXAS2, ABT1, ABTB1, ABTB2, ABTB3, AC000035.1, AC001226.1, AC002091.1, AC002101.1, AC002310.2, AC002310.4, AC002384.1, AC002428.1, AC003685.1,
AC003965.2, AC003982.1, AC003991.1, AC004053.1, AC004080.1, AC004156.1, AC004160.1, AC004231.3, AC004233.1, AC004233.2, AC004241.4, AC004471.1, AC004522.3, AC004528.2, AC004754.1, AC004771.4, AC004803.1, AC004817.3, AC004825.2, AC004839.2, AC004854.2, AC004870.4, AC004895.1, AC004908.2, AC005013.1,
AC005041.3, AC005072.1, AC005154.4, AC005229.4, AC005256.1, AC005332.1, AC005332.4, AC005332.6, AC005342.1, AC005391.1, AC005486.1, AC005520.5, AC005523.1, AC005606.1, AC005609.5, AC005614.1, AC005618.2, AC005625.1, AC005696.1, AC005696.2, AC005703.1, AC005726.1, AC005736.2, AC005746.2, AC005759.1,
AC005779.2, AC005785.1, AC005786.2, AC005828.4, AC005901.1, AC005908.2, AC005920.1, AC005921.2, AC005972.1, AC005972.3, AC006026.3, AC006058.3, AC006076.1, AC006115.1, AC006116.9, AC006141.1, AC006238.1, AC006435.3, AC006449.6, AC006483.2, AC006581.1, AC007014.2, AC007029.1, AC007114.2, AC007218.1,
AC007250.1, AC007375.3, AC007384.1, AC007405.2, AC007405.3, AC007448.3, AC007493.2, AC007610.2, AC007637.1, AC007663.3, AC007686.3, AC007780.1, AC007834.1, AC007849.1, AC007881.3, AC007922.3, AC007950.2, AC007953.1, AC008115.1, AC008268.1, AC008280.3, AC008403.3, AC008406.3, AC008438.2, AC008440.3,
AC008443.4, AC008569.1, AC008572.1, AC008592.2, AC008608.2, AC008663.1, AC008667.3, AC008667.4, AC008686.1, AC008734.2, AC008735.1, AC008735.2, AC008738.1, AC008750.5, AC008763.1, AC008764.5, AC008870.2, AC008875.1, AC008897.2, AC008906.2, AC008957.3, AC008966.2, AC008972.1, AC009053.2, AC009086.2,
AC009088.1, AC009088.3, AC009093.4, AC009097.4, AC009118.1, AC009118.2, AC009120.2, AC009126.1, AC009133.2, AC009133.4, AC009148.1, AC009163.1, AC009163.7, AC009262.1, AC009269.5, AC009303.3, AC009309.1, AC009365.4, AC009495.3, AC009522.1, AC009560.1, AC009570.1, AC009812.1, AC009950.1, AC009951.5,
AC009961.1, AC010181.2, AC010198.1, AC010201.1, AC010205.1, AC010223.1, AC010271.2, AC010280.1, AC010319.3, AC010327.5, AC010333.3, AC010335.1, AC010336.1, AC010401.1, AC010487.1, AC010487.3, AC010504.1, AC010547.2, AC010654.1, AC010729.2, AC010761.2, AC010761.5, AC010761.6, AC010894.3, AC010969.2,
AC010997.2, AC010997.3, AC010997.5, AC011005.4, AC011257.1, AC011369.1, AC011374.1, AC011445.2, AC011450.1, AC011455.1, AC011466.1, AC011468.5, AC011481.1, AC011483.1, AC011495.2, AC011498.1, AC011525.1, AC011700.1, AC011731.1, AC011815.1, AC011933.2, AC011990.1, AC012065.1, AC012213.4, AC012307.1,
AC012313.7, AC012317.1, AC012358.3, AC012360.2, AC012366.1, AC012368.1, AC012409.1, AC012409.4, AC012442.2, AC012456.2, AC012485.1, AC012485.2, AC012501.2, AC012506.2, AC012511.1, AC012557.1, AC012615.1, AC012615.5, AC012676.3, AC013394.1, AC013480.1, AC013565.3, AC013652.2, AC015660.2, AC015712.1,
AC015712.7, AC015795.1, AC015802.4, AC015813.1, AC015813.4, AC015819.2, AC015849.2, AC015871.4, AC015912.3, AC015917.2, AC016027.1, AC016229.2, AC016257.1, AC016405.1, AC016405.2, AC016526.4, AC016586.1, AC016738.1, AC016773.1, AC016831.1, AC017083.1, AC017104.3, AC018450.1, AC018521.2, AC018645.3,
AC018653.1, AC018690.1, AC018730.1, AC018761.2, AC018926.2, AC018946.1, AC019185.2, AC019209.2, AC019254.1, AC020558.1, AC020612.3, AC020656.1, AC020656.2, AC020659.2, AC020661.4, AC020765.2, AC020891.1, AC020891.2, AC020908.3, AC020910.5, AC020922.4, AC020931.1, AC020978.4, AC020978.5, AC021016.3,
AC021594.2, AC022007.1, AC022098.2, AC022098.4, AC022146.2, AC022148.1, AC022154.1, AC022167.2, AC022201.2, AC022364.1, AC022509.3, AC022509.4, AC022558.1, AC022558.2, AC022613.2, AC022706.1, AC022784.3, AC022784.6, AC022916.1, AC023034.1, AC023137.1, AC023194.3, AC023300.1, AC023509.3, AC023669.1,
AC023790.2, AC023794.6, AC023983.1, AC024267.6, AC024361.3, AC024575.1, AC024579.1, AC024681.2, AC025048.1, AC025165.5, AC025262.1, AC025280.1, AC025287.2, AC025437.2, AC025437.4, AC025442.1, AC025521.1, AC025580.3, AC025766.1, AC026191.1, AC026202.2, AC026202.3, AC026401.2, AC026458.2, AC026462.4,
AC026464.2, AC026469.1, AC026691.1, AC026726.1, AC026770.1, AC026780.1, AC026785.3, AC026950.2, AC027031.2, AC027237.4, AC027277.2, AC027290.1, AC027307.1, AC027335.1, AC027449.1, AC027514.1, AC027644.3, AC027682.4, AC027682.6, AC027801.1, AC027801.3, AC032019.1, AC034102.3, AC034198.2, AC034223.1,
AC036222.2, AC044784.1, AC046158.2, AC048341.2, AC048382.1, AC051619.6, AC051619.8, AC053503.5, AC055716.3, AC055811.1, AC061961.1, AC064801.1, AC064807.3, AC064836.3, AC067750.1, AC067930.1, AC068205.2, AC068385.1, AC068389.2, AC068418.1, AC068473.5, AC068594.1, AC068675.1, AC068724.1, AC068790.6,
AC068831.6, AC068987.3, AC069079.1, AC069148.1, AC069185.1, AC069213.1, AC069234.1, AC069503.1, AC073257.2, AC073263.1, AC073263.2, AC073314.1, AC073323.1, AC073325.1, AC073342.2, AC073610.2, AC073842.2, AC073896.3, AC073896.4, AC073957.1, AC074032.1, AC074044.1, AC074050.2, AC074138.1, AC074286.1,
AC074327.1, AC078802.1, AC078846.1, AC078880.1, AC078909.1, AC079210.1, AC079305.1, AC079313.2, AC079384.1, AC079385.3, AC079414.3, AC079447.1, AC079790.1, AC079801.1, AC079834.2, AC080013.5, AC080038.2, AC080075.1, AC080129.1, AC082651.4, AC083801.2, AC083843.2, AC083880.1, AC084018.1, AC084035.1,
AC084082.1, AC084116.1, AC084125.1, AC084291.1, AC084346.1, AC084855.1, AC084864.1, AC087222.1, AC087239.1, AC087388.1, AC087392.5, AC087521.3, AC087612.1, AC087749.2, AC087752.3, AC090115.1, AC090164.3, AC090206.1, AC090286.1, AC090360.1, AC090457.1, AC090589.3, AC090607.5, AC090679.2, AC090826.2,
AC090844.2, AC091053.2, AC091133.1, AC091212.1, AC091271.1, AC091965.1, AC092068.2, AC092117.1, AC092140.1, AC092142.2, AC092143.2, AC092364.1, AC092431.1, AC092468.1, AC092567.1, AC092653.1, AC092687.2, AC092720.1, AC092944.1, AC092953.2, AC093010.2, AC093072.1, AC093152.1, AC093248.1, AC093249.2,
AC093424.1, AC093484.2, AC093503.1, AC093512.1, AC093523.1, AC093677.2, AC093799.1, AC093864.1, AC093904.1, AC094104.1, AC095057.2, AC096536.2, AC096564.2, AC096920.1, AC097358.2, AC097639.1, AC098850.2, AC098934.4, AC099508.1, AC099524.1, AC099786.3, AC100778.1, AC100791.1, AC100791.2, AC100791.3,
AC100803.3, AC100814.1, AC100830.2, AC100832.2, AC100835.1, AC100871.2, AC100872.2, AC103564.1, AC103591.3, AC103681.2, AC103724.3, AC103858.2, AC103952.1, AC104129.1, AC104316.2, AC104461.1, AC104506.1, AC104532.2, AC104653.2, AC104662.2, AC104791.1, AC104984.3, AC104985.1, AC105020.6, AC105105.1,
AC105137.2, AC105345.1, AC105390.1, AC106028.2, AC106028.4, AC106791.2, AC106795.3, AC106799.1, AC106858.1, AC106874.1, AC106900.1, AC107884.2, AC107993.1, AC108002.1, AC108025.1, AC108097.1, AC108102.1, AC108134.2, AC108482.1, AC108693.2, AC108751.4, AC108868.2, AC109809.1, AC110023.1, AC110285.6,
AC110769.2, AC111149.2, AC111170.1, AC111170.2, AC112187.3, AC112219.2, AC112220.2, AC112236.2, AC112495.1, AC112907.3, AC113194.1, AC114271.1, AC114401.1, AC114730.1, AC114776.1, AC114803.1, AC114956.3, AC115989.1, AC116025.2, AC116036.2, AC116348.3, AC116351.2, AC116913.1, AC117394.2, AC118553.1,
AC118658.1, AC118754.2, AC119427.1, AC120024.1, AC120498.9, AC121338.2, AC121757.1, AC121761.2, AC121764.1, AC122683.1, AC123595.2, AC123912.1, AC124067.4, AC124069.1, AC124944.1, AC125494.1, AC125603.1, AC126696.1, AC126763.1, AC126773.6, AC127002.2, AC127521.1, AC128687.2, AC128709.1, AC129510.1,
AC130343.2, AC130650.1, AC130650.2, AC130710.1, AC131009.2, AC131210.1, AC131212.1, AC131235.3, AC133552.5, AC133919.2, AC134043.2, AC134349.1, AC134682.1, AC134772.1, AC135048.2, AC135048.3, AC135050.5, AC135178.4, AC135279.4, AC135388.1, AC135507.1, AC135782.3, AC136475.5, AC136475.7, AC137590.2,
AC137630.3, AC138028.4, AC138207.4, AC138305.2, AC138393.3, AC138466.1, AC138811.1, AC138932.2, AC138956.2, AC139149.1, AC139493.2, AC139530.1, AC142472.1, AC144450.1, AC144831.1, AC144836.1, AC145207.1, AC145285.3, AC145285.6, AC147067.1, AC211433.2, AC211476.2, AC231533.1, AC233992.3, AC234778.2,
AC242426.2, AC242426.3, AC243571.2, AC243585.2, AC243960.1, AC243965.2, AC245014.1, AC245014.3, AC245041.2, AC245052.1, AC245140.2, AC245884.1, AC246785.3, AC246787.2, AC254629.1, ACAA1, ACAA2, ACACA, ACACB, ACAD10, ACAD11, ACAD8, ACAD9, ACADM, ACADSB,
ACADVL, ACAN, ACAP1, ACAP2, ACAP3, ACAT1, ACAT2, ACBD3, ACBD4, ACBD5, ACBD7, ACCS, ACD, ACE, ACE3P, ACER2, ACER3, ACHE, ACIN1, ACKR2, ACKR3, ACLY, ACO1, ACO2, ACOT13,
ACOT2, ACOT6, ACOT7, ACOT8, ACOX1, ACOX2, ACOX3, ACOXL, ACP1, ACP2, ACP3, ACP5, ACP6, ACSF2, ACSF3, ACSL3, ACSL5, ACSL6, ACSM1, ACSM2B, ACSS1, ACSS2, ACSS3, ACTA2-AS1, ACTB,
ACTG1, ACTG1P19, ACTG1P25, ACTL6A, ACTL6B, ACTMAP, ACTN1, ACTN1-DT, ACTN2, ACTN3, ACTN4, ACTR10, ACTR1B, ACTR2, ACTR3, ACTR3-AS1, ACTR3B, ACTR3C, ACTR5, ACTR6, ACTR8, ACTRT3, ACVR1, ACVR1B, ACVR1C,
ACVR2A, ACVR2B, ACY1, ACY3, ACYP1, ACYP2, AD000671.3, ADA, ADAD2-AS1, ADAM10, ADAM15, ADAM17, ADAM22, ADAM28, ADAM33, ADAM9, ADAMTS12, ADAMTS17, ADAMTS18, ADAMTS19, ADAMTS6, ADAMTS7P4, ADAMTS9, ADAMTS9-AS1, ADAMTSL4,
ADAMTSL5, ADAP1, ADAP2, ADAR, ADARB1, ADAT1, ADAT2, ADAT3, ADCK1, ADCK5, ADCY4, ADCY5, ADCY6, ADCY6-DT, ADCY7, ADCY8, ADCY9, ADCYAP1, ADD1, ADD3, ADD3-AS1, ADGRA3, ADGRB2, ADGRB3, ADGRD1,
ADGRE2, ADGRE3, ADGRE5, ADGRF3, ADGRF4, ADGRG1, ADGRG6, ADGRG7, ADGRL1, ADGRL1-AS1, ADGRL2, ADGRV1, ADH1A, ADH5, ADH6, ADI1, ADIPOQ, ADIPOR1, ADIPOR2, ADIRF, ADISSP, ADK, ADNP, ADNP-AS1, ADPGK,
ADPGK-AS1, ADPRH, ADPRHL1, ADPRM, ADPRS, ADRA1D, ADRA2A, ADRA2C, ADRM1, ADSL, ADSS1, ADSS2, ADTRP, AEBP2, AEN, AF111167.1, AF129075.2, AF129408.1, AF213884.3, AFAP1, AFAP1L1, AFF1, AFF3, AFF4, AFF4-DT,
AFG1L, AFG2A, AFG2B, AFG3L1P, AFG3L2, AFMID, AFP, AFTPH, AGA, AGAP1, AGAP1-IT1, AGAP2, AGAP2-AS1, AGAP3, AGBL1, AGBL2, AGBL5, AGBL5-AS1, AGFG1, AGFG2, AGGF1, AGK, AGK-DT, AGL, AGMAT,
AGO1, AGO4, AGPAT1, AGPAT3, AGPAT5, AGR2, AGRN, AGTR1, AGTRAP, AGXT, AHCTF1, AHCYL1, AHCYL2, AHDC1, AHI1, AHI1-DT, AHNAK, AHNAK2, AHRR, AHSA1, AHSA2P, AHSG, AICDA, AIDA, AIF1L,
AIFM1, AIFM2, AIFM3, AIG1, AIM2, AIMP1, AIMP2, AIP, AIRIM, AJ003147.1, AJ009632.2, AJAP1, AJM1, AJUBA, AK1, AK2, AK3, AK6, AK7, AK9, AKAP1, AKAP1-DT, AKAP10, AKAP11, AKAP13,
AKAP17A, AKAP19, AKAP2, AKAP3, AKAP5, AKAP6, AKAP7, AKAP8, AKAP8L, AKAP9, AKIRIN1, AKIRIN2, AKNAD1, AKR1A1, AKR1B1, AKR1B15, AKR1B1P1, AKR1C3, AKR1D1, AKR1E2, AKT1, AKT1S1, AKT2, AKT3, AKTIP,
AL008718.2, AL008733.1, AL021408.1, AL021578.1, AL021878.2, AL022157.1, AL022313.2, AL022318.1, AL022322.1, AL023693.1, AL023803.3, AL023806.1, AL031432.3, AL031663.3, AL031665.2, AL031674.1, AL031710.2, AL031714.1, AL031848.2, AL031985.3, AL033381.1, AL033528.2, AL034349.1, AL034428.1, AL034546.1,
AL034548.1, AL035420.3, AL035427.1, AL049541.2, AL049594.1, AL049597.2, AL049780.2, AL049840.4, AL050404.1, AL078645.1, AL080276.2, AL080317.1, AL096828.3, AL109614.1, AL109811.4, AL109945.1, AL109954.2, AL110292.1, AL117332.1, AL117341.1, AL118522.1, AL118558.3, AL121578.3, AL121583.1, AL121759.1,
AL121759.2, AL121761.1, AL121772.2, AL121782.1, AL121790.1, AL121790.2, AL121820.2, AL121829.2, AL121845.4, AL121902.1, AL121906.1, AL121929.1, AL121944.1, AL121985.1, AL121987.1, AL132712.1, AL132712.2, AL132801.1, AL132857.1, AL133297.1, AL133304.1, AL133304.3, AL133387.1, AL133410.1, AL133551.1,
AL135902.2, AL135905.1, AL136115.1, AL136131.3, AL136172.1, AL136295.2, AL136298.1, AL136361.1, AL136368.1, AL136376.1, AL136982.7, AL136985.2, AL137009.1, AL137027.1, AL137060.3, AL137071.1, AL137798.1, AL137802.2, AL137856.1, AL138686.1, AL138690.1, AL138760.1, AL138762.1, AL138831.1, AL138831.2,
AL138895.1, AL138916.2, AL138966.2, AL138995.1, AL139023.1, AL139035.1, AL139099.2, AL139099.4, AL139161.1, AL139246.4, AL139246.5, AL139280.1, AL139288.1, AL139316.1, AL139317.3, AL139383.1, AL139384.2, AL139412.1, AL139424.1, AL139807.1, AL157400.3, AL157400.5, AL157413.1, AL157414.1, AL157813.1,
AL157888.1, AL158151.3, AL158152.2, AL158211.3, AL158817.1, AL158835.2, AL158847.1, AL160004.1, AL160291.1, AL160313.1, AL160411.1, AL161640.1, AL161668.1, AL161747.2, AL161756.1, AL161772.1, AL161937.1, AL162151.1, AL162231.2, AL162258.2, AL162274.1, AL162311.3, AL162713.1, AL163953.1, AL352977.2,
AL352984.1, AL353708.1, AL353708.3, AL353771.1, AL353801.3, AL353803.2, AL353803.4, AL353803.5, AL354707.1, AL354813.1, AL354824.1, AL354872.2, AL354892.1, AL354892.2, AL354919.1, AL354919.2, AL355001.2, AL355075.3, AL355075.4, AL355076.2, AL355303.1, AL355490.2, AL355607.1, AL355810.1, AL355870.1,
AL356309.2, AL356310.1, AL356421.2, AL356441.1, AL356481.2, AL356488.2, AL356652.1, AL356859.1, AL357033.1, AL357033.3, AL357127.1, AL357314.1, AL357558.1, AL357936.1, AL358472.4, AL358473.1, AL358613.2, AL358933.1, AL359182.1, AL359258.2, AL359682.1, AL359710.1, AL359711.2, AL359878.1, AL360012.1,
AL360268.2, AL360270.3, AL365204.2, AL365295.1, AL365330.1, AL365436.2, AL390066.1, AL390294.1, AL391069.3, AL391262.1, AL391834.1, AL391834.2, AL391869.1, AL392046.1, AL392083.1, AL392172.1, AL445490.1, AL449423.1, AL450344.3, AL450992.1, AL451069.2, AL451085.1, AL499627.1, AL512310.9, AL512347.1,
AL512357.1, AL512506.1, AL512598.1, AL512604.3, AL512625.2, AL512791.1, AL513122.2, AL513165.1, AL513211.1, AL513320.1, AL513321.2, AL583722.2, AL583839.1, AL589843.1, AL589986.1, AL590408.1, AL590666.3, AL590714.1, AL590787.1, AL591030.1, AL591222.1, AL592114.3, AL592146.1, AL592166.1, AL592295.4,
AL592430.2, AL596094.1, AL606834.2, AL627171.1, AL645465.1, AL645608.2, AL645608.8, AL645939.4, AL645941.1, AL662791.1, AL691403.2, AL691482.3, AL713965.1, AL731577.2, AL732314.6, ALAD, ALAS1, ALCAM, ALDH16A1, ALDH1A2, ALDH1A3, ALDH1B1, ALDH3A1, ALDH3A2, ALDH3B1,
ALDH3B2, ALDH4A1, ALDH6A1, ALDH7A1, ALDOA, ALDOC, ALG1, ALG10, ALG10B, ALG11, ALG12, ALG13, ALG14, ALG1L9P, ALG2, ALG3, ALG5, ALG8, ALG9, ALKBH1, ALKBH2, ALKBH3, ALKBH3-AS1, ALKBH4, ALKBH5,
ALKBH6, ALKBH7, ALKBH8, ALMS1P1, ALOX12B, ALOX12P2, ALOX15, ALOX15P2, ALOX5, ALOXE3, ALPK2, ALPP, ALS2, ALS2CL, ALYREF, AMACR, AMBRA1, AMD1, AMDHD2, AMER1, AMIGO1, AMIGO2, AMIGO3, AMN1, AMN1-AS1,
AMOTL1, AMOTL2, AMPD3, AMPH, AMT, AMZ1, AMZ2, AMZ2P1, ANAPC1, ANAPC10, ANAPC11, ANAPC13, ANAPC15, ANAPC16, ANAPC2, ANAPC4, ANAPC5, ANG, ANGEL1, ANGEL2, ANGPTL4, ANGPTL6, ANGPTL8, ANK3, ANKAR,
ANKDD1A, ANKEF1, ANKFY1, ANKH, ANKHD1, ANKHD1-DT, ANKHD1-EIF4EBP3, ANKIB1, ANKLE1, ANKLE2, ANKMY1, ANKMY2, ANKRA2, ANKRD1, ANKRD11, ANKRD11-AS2, ANKRD11-AS3, ANKRD11-DT, ANKRD12, ANKRD13A, ANKRD13C, ANKRD13C-DT, ANKRD13D, ANKRD16, ANKRD17,
ANKRD17-DT, ANKRD19P, ANKRD2, ANKRD20A18P, ANKRD20A5P, ANKRD20A8P, ANKRD22, ANKRD23, ANKRD24, ANKRD26, ANKRD27, ANKRD28, ANKRD31, ANKRD33B, ANKRD33BP1, ANKRD34A, ANKRD34C-AS1, ANKRD35, ANKRD36, ANKRD36B, ANKRD36BP2, ANKRD36C, ANKRD37, ANKRD39, ANKRD40,
ANKRD40CL, ANKRD42, ANKRD42-DT, ANKRD44, ANKRD46, ANKRD49, ANKRD50, ANKRD52, ANKRD54, ANKRD9, ANKS1A, ANKS1B, ANKS3, ANKS6, ANKUB1, ANKZF1, ANLN, ANO1, ANO10, ANO3, ANO4, ANO6, ANO7, ANO8, ANO9,
ANOS1, ANP32A, ANP32B, ANP32E, ANPEP, ANTKMT, ANTXR2, ANXA11, ANXA2, ANXA4, ANXA5, ANXA6, ANXA9, AOPEP, AOX1, AOX2P, AP000265.1, AP000347.2, AP000350.5, AP000432.1, AP000439.3, AP000640.1, AP000721.2, AP000769.2, AP000781.1,
AP000842.1, AP000879.2, AP000911.1, AP001007.2, AP001062.2, AP001107.2, AP001107.3, AP001107.5, AP001160.2, AP001160.3, AP001172.2, AP001178.1, AP001178.3, AP001180.2, AP001267.1, AP001267.4, AP001269.4, AP001330.4, AP001412.1, AP001432.1, AP001437.1, AP001453.1, AP001469.2, AP001619.1, AP001893.1,
AP001922.6, AP002433.1, AP002478.2, AP002815.1, AP003064.1, AP003068.1, AP003119.1, AP003128.1, AP003174.1, AP003419.2, AP003419.3, AP003472.2, AP003680.1, AP004609.1, AP004609.3, AP005120.1, AP005131.4, AP005264.1, AP005264.4, AP005271.1, AP005329.3, AP006219.1, AP006287.2, AP006621.1, AP006621.4,
AP1AR, AP1B1, AP1G1, AP1G2, AP1S1, AP1S2, AP2A1, AP2A2, AP2B1, AP2M1, AP2S1, AP3B1, AP3B2, AP3D1, AP3M1, AP3M2, AP3S1, AP3S2, AP4B1, AP4E1, AP4M1, AP4S1, AP5B1, AP5M1, AP5S1,
AP5Z1, APAF1, APBA2, APBA3, APBB1, APBB2, APBB3, APC, APC2, APEH, APEX1, APH1A, APH1B, API5, APLF, APLP2, APMAP, APOBEC3B, APOC1P1, APOC2, APOD, APOF, APOL1, APOL2, APOLD1,
APOM, APOOL, APP, APPBP2, APPL1, APPL2, APRT, APTR, APTX, AQP11, AQP3, AQP5, AQP5-AS1, AQP6, AQP7, AQR, ARAF, ARAP1, ARAP2, ARAP3, ARB2A, ARCN1, AREG, AREL1, ARF1,
ARF3, ARF4, ARF5, ARF6, ARFGAP1, ARFGAP2, ARFGAP3, ARFGEF1, ARFGEF1-DT, ARFGEF2, ARFIP2, ARFRP1, ARG2, ARGLU1, ARHGAP1, ARHGAP10, ARHGAP11A, ARHGAP11B-DT, ARHGAP12, ARHGAP15, ARHGAP17, ARHGAP18, ARHGAP19, ARHGAP19-SLIT1, ARHGAP22,
ARHGAP23, ARHGAP24, ARHGAP25, ARHGAP26, ARHGAP27, ARHGAP30, ARHGAP31-AS1, ARHGAP32, ARHGAP33, ARHGAP39, ARHGAP4, ARHGAP44, ARHGAP45, ARHGAP5, ARHGDIA, ARHGDIB, ARHGDIG, ARHGEF1, ARHGEF10L, ARHGEF12, ARHGEF16, ARHGEF17, ARHGEF18, ARHGEF19, ARHGEF2,
ARHGEF25, ARHGEF26, ARHGEF26-AS1, ARHGEF28, ARHGEF3, ARHGEF37, ARHGEF38, ARHGEF39, ARHGEF4, ARHGEF6, ARHGEF7, ARHGEF7-AS2, ARHGEF9, ARID1A, ARID1B, ARID2, ARID3A, ARID3B, ARID4A, ARID4B, ARID5A, ARID5B, ARIH1, ARIH2, ARL1,
ARL13B, ARL14, ARL14EP, ARL14EPL, ARL14EPP1, ARL15, ARL16, ARL2, ARL2-SNX15, ARL2BP, ARL3, ARL4A, ARL4C, ARL4D, ARL5A, ARL5B, ARL6, ARL6IP1, ARL6IP5, ARL6IP6, ARL8A, ARL8B, ARMC1, ARMC10, ARMC12,
ARMC3, ARMC5, ARMC6, ARMC7, ARMC8, ARMC9, ARMCX3, ARMCX4, ARMCX5, ARMCX5-GPRASP2, ARMH1, ARMH3, ARMH4, ARNT, ARNT2, ARNT2-DT, ARPC1A, ARPC1B, ARPC2, ARPC4, ARPC4-TTLL3, ARPC5, ARPC5L, ARPIN, ARPIN-AP3S2,
ARPP19, ARRB1, ARRB2, ARRDC1, ARRDC1-AS1, ARRDC2, ARRDC3, ARRDC3-AS1, ARRDC4, ARSA, ARSB, ARSD, ARSG, ARSI, ARSJ, ARSK, ARV1, ARVCF, ASAH1, ASAH2, ASAH2B, ASAP1, ASAP2, ASAP3, ASB1,
ASB13, ASB16-AS1, ASB5, ASB6, ASB7, ASB8, ASB9, ASCC1, ASCC2, ASCL1, ASCL2, ASF1A, ASF1B, ASGR1, ASH1L, ASH2L, ASIC1, ASL, ASNS, ASNSD1, ASPH, ASPHD1, ASPM, ASPN, ASPNAT,
ASPSCR1, ASS1, ASTE1, ASTILCS, ASTL, ASTN2, ASXL1, ASXL2, ASXL3, ASZ1, ATAD1, ATAD2, ATAD2B, ATAD3A, ATAD3B, ATAD5, ATAT1, ATE1, ATF1, ATF2, ATF3, ATF4, ATF5, ATF6, ATF6-DT,
ATF6B, ATF7, ATF7-NPFF, ATF7IP, ATF7IP2, ATG10, ATG101, ATG12, ATG13, ATG14, ATG16L1, ATG16L2, ATG2A, ATG2B, ATG3, ATG4A, ATG4B, ATG4C, ATG4D, ATG5, ATG7, ATG9A, ATG9B, ATIC, ATL1,
ATL2, ATM, ATMIN, ATN1, ATOH1, ATOH8, ATOSA, ATOSB, ATOX1, ATP10A, ATP10D, ATP11A, ATP11A-AS1, ATP11B, ATP11C, ATP12A, ATP13A1, ATP13A3, ATP13A4, ATP1A1, ATP1A1-AS1, ATP1B1, ATP1B3, ATP23, ATP2A1,
ATP2A1-AS1, ATP2A2, ATP2A3, ATP2B1, ATP2B2, ATP2B4, ATP2C1, ATP2C2, ATP5F1A, ATP5F1AP3, ATP5F1B, ATP5F1BP1, ATP5F1D, ATP5F1E, ATP5IF1, ATP5MC1, ATP5MC2, ATP5MC3, ATP5ME, ATP5MF, ATP5MF-PTCD1, ATP5MG, ATP5MJ, ATP5MK, ATP5PB,
ATP5PD, ATP5PF, ATP5PO, ATP6AP1, ATP6AP1-DT, ATP6AP2, ATP6V0A1, ATP6V0A2, ATP6V0A4, ATP6V0C, ATP6V0CP3, ATP6V0D1, ATP6V0D1-DT, ATP6V0D2, ATP6V0E1, ATP6V0E2, ATP6V1A, ATP6V1B1, ATP6V1B1-AS1, ATP6V1B2, ATP6V1C1, ATP6V1C2, ATP6V1D, ATP6V1E1, ATP6V1E2,
ATP6V1F, ATP6V1G1, ATP6V1G1P2, ATP6V1G2, ATP6V1G2-DDX39B, ATP6V1H, ATP7A, ATP7B, ATP8A1, ATP8A2P2, ATP8B1, ATP8B2, ATP8B3, ATP8B4, ATP9A, ATP9B, ATPAF2, ATPSCKMT, ATR, ATRAID, ATRN, ATRNL1, ATRX, ATXN1, ATXN10,
ATXN1L, ATXN2, ATXN2-AS, ATXN2L, ATXN3, ATXN7, ATXN7L1, ATXN7L2, ATXN7L3, ATXN7L3-AS1, ATXN7L3B, AUH, AUNIP, AURKA, AURKAIP1, AURKB, AUTS2, AVL9, AVPI1, AXDND1, AXIN1, AXIN2, AZI2, AZIN1, AZIN2,
B2M, B3GALNT1, B3GALNT2, B3GALT6, B3GALT9, B3GAT3, B3GLCT, B3GNT2, B3GNT4, B3GNT7, B4GALNT2, B4GALT1, B4GALT1-AS1, B4GALT3, B4GALT4, B4GALT5, B4GALT6, B4GALT7, B4GAT1, B4GAT1-DT, B9D1, BAALC, BAAT, BABAM1, BABAM2,
BACC1, BACE1, BAD, BAG1, BAG2, BAG3, BAG5, BAG6, BAHCC1, BAHD1, BAIAP2, BAIAP2-DT, BAIAP2L1, BAIAP2L2, BAIAP3, BAK1, BAMBI, BANF1, BANK1, BANP, BAP1, BARD1, BARHL1, BASP1, BATF,
BAZ1A, BAZ1A-AS1, BAZ1B, BAZ2A, BAZ2B, BAZ2B-AS1, BBC3, BBIP1, BBLN, BBOF1, BBOX1, BBS1, BBS10, BBS12, BBS2, BBS4, BBS5, BBS7, BBS7-DT, BBS9, BBX, BCAM, BCAN-AS2, BCAP29, BCAP31,
BCAR1, BCAR3, BCAS1, BCAS2, BCAS3, BCAS4, BCAT1, BCAT2, BCCIP, BCDIN3D, BCDIN3D-AS1, BCKDHA, BCKDHB, BCKDK, BCL10, BCL11B, BCL2, BCL2A1, BCL2L1, BCL2L11, BCL2L12, BCL2L13, BCL2L14, BCL2L2, BCL2L2-PABPN1,
BCL3, BCL6, BCL7A, BCL7B, BCL7C, BCL9, BCL9L, BCLAF1, BCORL1, BCR, BCRP3, BCRP8, BCS1L, BCYRN1, BDH1, BDKRB1, BDKRB2, BDNF-AS, BDP1, BEAN1, BECN1, BEGAIN, BEND2, BEND3, BEND4,
BEND5, BEND6, BEND7, BEST1, BEST2, BEST3, BET1, BET1L, BEX3, BEX4, BEX5, BFAR, BFSP1, BFSP2, BFSP2-AS1, BHLHA15, BHLHE40, BHLHE41, BICD2, BICDL1, BICDL2, BICRA, BICRA-AS2, BICRAL, BIN1,
BIN2, BIN2P2, BIN3, BIRC3, BIRC5, BIRC6, BIRC7, BIVM, BKGD, BLACAT1, BLCAP, BLM, BLNK, BLOC1S1, BLOC1S3, BLOC1S5, BLOC1S5-TXNDC5, BLTP1, BLTP2, BLTP3A, BLTP3B, BLTP3B-DT, BLVRA, BLVRB, BLZF1,
BMAL1, BMERB1, BMF, BMI1, BMI1P1, BMP1, BMP2K, BMP2K-DT, BMP4, BMP7, BMP8B, BMPER, BMPR1A, BMPR1B, BMPR2, BMS1, BMS1P1, BMS1P10, BMS1P4, BMS1P4-AGAP5, BNC1, BNC2-AS1, BNIP1, BNIP3, BNIP3L,
BNIP3P25, BNIP3P26, BOC, BOD1, BOD1L1, BOK, BOLA1, BOP1, BORA, BORCS5, BORCS7, BORCS8, BPHL, BPIFA4P, BPIFB1, BPNT1, BPNT2, BPTF, BRAF, BRAP, BRAT1, BRCA1, BRCA2, BRCC3, BRD1,
BRD2, BRD3, BRD3OS, BRD4, BRD7, BRD8, BRD9, BRF1, BRF2, BRI3, BRI3BP, BRICD5, BRINP2, BRINP3, BRIP1, BRIX1, BRK1, BRK1P2, BRME1, BRMS1, BRMS1L, BROX, BRPF1, BRPF3, BRSK2,
BRWD1, BSCL2, BSDC1, BSG, BSX, BTAF1, BTBD1, BTBD10, BTBD16, BTBD3, BTBD6, BTBD7, BTBD9, BTD, BTF3, BTF3L4, BTG1, BTG2, BTG2-DT, BTG3-AS1, BTK, BTN2A1, BTN2A3P, BTN3A3, BTNL12P,
BTRC, BUB1, BUB1B, BUB3, BUD13, BUD13-DT, BUD23, BUD31, BX284668.6, BX322559.1, BX323046.1, BX470209.1, BX640515.1, BX649601.1, BX927359.1, BYSL, BZW1, BZW1-AS1, BZW2, C10orf143, C10orf67, C10orf88, C10orf88B, C10orf90, C10orf95-AS1,
C11orf24, C11orf58, C11orf65, C11orf68, C11orf71, C11orf91, C11orf98, C12orf42, C12orf42-AS1, C12orf43, C12orf57, C12orf60, C12orf75, C12orf76, C14orf119, C14orf132, C14orf93, C15orf40, C15orf61, C15orf62, C16orf46, C16orf95, C16orf95-DT, C16orf96, C17orf100,
C17orf107, C17orf58, C17orf67, C17orf75, C18orf54, C19orf12, C19orf25, C19orf38, C19orf44, C19orf47, C19orf48P, C19orf53, C19orf81, C1D, C1GALT1, C1GALT1C1, C1GALT1C1L, C1orf105, C1orf116, C1orf122, C1orf159, C1orf167, C1orf174, C1orf198, C1orf21,
C1orf210, C1orf216, C1orf220, C1orf35, C1orf50, C1orf52, C1orf53, C1orf74, C1QBP, C1QL1, C1QL3, C1QL4, C1QTNF1, C1QTNF2, C1QTNF3-AMACR, C1QTNF5, C1QTNF6, C1QTNF9, C1R, C1RL, C1S, C2, C20orf204, C21orf58, C21orf91,
C22orf39, C22orf42, C22orf46P, C2CD2, C2CD2L, C2CD3, C2CD4A, C2CD5, C2orf15, C2orf42, C2orf48, C2orf68, C2orf69, C2orf76, C2orf78, C2orf80, C2orf92, C3, C3orf18, C3orf38, C3orf49, C3orf52, C3orf62, C4BPA, C4orf33,
C4orf36, C4orf46, C5, C5AR1, C5AR2, C5orf15, C5orf22, C5orf24, C5orf46, C5orf63, C6orf132, C6orf136, C6orf141, C6orf52, C6orf62, C6orf89, C7orf25, C8B, C8G, C8orf33, C8orf44, C8orf58, C8orf76, C8orf82, C9,
C9orf152, C9orf163, C9orf43, C9orf72, C9orf78, C9orf85, CA1, CA11, CA12, CA13, CA2, CA4, CA5A, CA5B, CA5BP1, CA6, CA8, CAB39, CAB39L, CABCOCO1, CABIN1, CABLES1, CABLES2, CABP1, CABYR,
CACFD1, CACHD1, CACNA1A, CACNA1C-IT2, CACNA1D, CACNA1G, CACNA1G-AS1, CACNA1H, CACNB1, CACNB3, CACNG2, CACNG6, CACTIN, CACUL1, CACYBP, CAD, CADM2, CADM4, CADPS, CADPS2, CAGE1, CALB1, CALCOCO1, CALCOCO2, CALCR,
CALD1, CALHM3, CALM1, CALM2, CALM3, CALN1, CALR, CALR3, CALU, CAMK1, CAMK1D, CAMK2B, CAMK2D, CAMKK1, CAMKMT, CAMLG, CAMP, CAMSAP1, CAMSAP2, CAMTA1, CAND1, CANT1, CANX, CAP1, CAP1P2,
CAP2, CAPG, CAPN1, CAPN1-AS1, CAPN10, CAPN12, CAPN14, CAPN15, CAPN2, CAPN5, CAPN7, CAPN8, CAPNS1, CAPRIN2, CAPS, CAPS2, CAPZA1, CAPZA2, CAPZB, CARD10, CARD14, CARD19, CARD8, CARD8-AS1, CARD9,
CARF, CARHSP1, CARHSP1-DT, CARM1, CARMIL1, CARMIL3, CARNMT1, CARS1, CARS2, CARTPT, CASC11, CASC2, CASC9, CASD1, CASKIN2, CASP2, CASP3, CASP6, CASP7, CASP8, CASP8AP2, CASP9, CASR, CAST, CASTOR1,
CASTOR3P, CASZ1, CAT, CATIP, CATSPER2P1, CATSPERD, CATSPERE, CATSPERG, CATSPERQ, CAV1, CAV2, CAV2-DT, CBFA2T2, CBFB, CBL, CBLB, CBLL1, CBLL1-AS1, CBLN2, CBLN3, CBR3-AS1, CBX1, CBX3, CBX4, CBX5,
CBX7, CBX8, CBY1, CBY3, CC2D1A, CC2D2B, CCAR1, CCAR2, CCDC106, CCDC107, CCDC110, CCDC112, CCDC117, CCDC12, CCDC121, CCDC122, CCDC124, CCDC125, CCDC126, CCDC13, CCDC134, CCDC137, CCDC138, CCDC14, CCDC142,
CCDC144A, CCDC146, CCDC148, CCDC148-AS1, CCDC149, CCDC15, CCDC150, CCDC159, CCDC162P, CCDC163, CCDC167, CCDC169, CCDC169-SOHLH2, CCDC171, CCDC174, CCDC175, CCDC18, CCDC180, CCDC183, CCDC186, CCDC187, CCDC191, CCDC192, CCDC22, CCDC24,
CCDC25, CCDC28A, CCDC28A-AS1, CCDC28B, CCDC3, CCDC30, CCDC32, CCDC33, CCDC39-AS1, CCDC40, CCDC43, CCDC47, CCDC50, CCDC51, CCDC57, CCDC59, CCDC6, CCDC61, CCDC66, CCDC69, CCDC7, CCDC71, CCDC71L, CCDC74A, CCDC77,
CCDC78, CCDC82, CCDC83, CCDC85A, CCDC85C, CCDC86, CCDC86P2, CCDC87, CCDC88A, CCDC88B, CCDC88C, CCDC88C-DT, CCDC9, CCDC90B, CCDC91, CCDC92, CCDC92B, CCDC93, CCDC97, CCDC9B, CCHCR1, CCL15, CCL16, CCL24, CCL28,
CCM2, CCM2L, CCN2, CCN5, CCNA2, CCNB1, CCNB1IP1, CCNB2, CCNB3, CCNC, CCND1, CCND3, CCNDBP1, CCNE1, CCNE2, CCNF, CCNG1, CCNG2, CCNH, CCNI, CCNJ, CCNJL, CCNK, CCNL1, CCNL2,
CCNO, CCNO-DT, CCNP, CCNQ, CCNT1, CCNT2, CCNY, CCNYL1, CCNYL7, CCP110, CCPG1, CCR1, CCR3, CCR5AS, CCR7, CCRL2, CCS, CCSAP, CCSER1, CCT2, CCT3, CCT4, CCT5, CCT6A, CCT6B,
CCT6P1, CCT6P3, CCT7, CCT8, CCZ1B, CCZ1P1, CD101-AS1, CD109, CD109-AS1, CD151, CD163L1, CD164, CD164L2, CD19, CD22, CD24, CD27-AS1, CD274, CD276, CD28, CD2AP, CD2BP2, CD300A, CD300E, CD300LG,
CD302, CD320, CD33, CD36, CD37, CD4, CD40, CD44, CD46, CD46P1, CD47, CD53, CD55, CD58, CD59, CD63, CD63-AS1, CD70, CD74, CD80, CD81, CD82, CD83, CD8A, CD99,
CD99L2, CD99P1, CDADC1, CDC123, CDC14B, CDC16, CDC20, CDC20-DT, CDC20B, CDC23, CDC25A, CDC25B, CDC25C, CDC26, CDC27, CDC34, CDC37, CDC37L1, CDC37L1-DT, CDC40, CDC42, CDC42BPA, CDC42BPB, CDC42BPG, CDC42EP1,
CDC42EP2, CDC42EP3, CDC42EP4, CDC42SE1, CDC42SE2, CDC45, CDC50A, CDC50B, CDC5L, CDC6, CDC73, CDCA2, CDCA3, CDCA4, CDCA5, CDCA7, CDCA7L, CDCA8, CDH1, CDH12, CDH13-AS2, CDH15, CDH18, CDH23, CDH24
